DEFB104A (Homo sapiens): relations recorded in curated interaction databases

DEFB104A interacts with GJA1 (BioGRID) [PMID 35391932]; GNB2 (IntAct/BioGRID) [PMID 28514442]; HRAS (IntAct/BioGRID) [PMID 28514442]; IFI30 (IntAct/BioGRID) [PMID 28514442, 33961781]; PITRM1 (IntAct/BioGRID) [PMID 28514442, 33961781]; PTPRG (IntAct/BioGRID) [PMID 28514442]; RMND1 (IntAct/BioGRID) [PMID 28514442, 33961781].